# BL5626 (AKAP2)

Organism: Homo sapiens
Source: Harmonizome dataset NURSA Protein Complexes
Set type: protein complex
Association: protein-protein complex associations by identification of protein in complex recovered using IP-MS
Measurement: protein complex by immuno-precipitation followed by mass spectrometry

Genes (60):
UBQLN4 HSP90AA1 EIF4A2 VIM RPL11 EEF1A1 PRDX5 HNRNPU MYT1 AKAP9 SCYL1 HSP90AB1 TUBB2A ACTG1 PCBP2 EPRS1 PCMTD1 DDB1 UBA52 RARS1 PPFIA2 IARS1 TUBA1C PARD3 ACTG2
AKAP8 TRIM21 FAM47B MKI67 PML DARS1 RBM34 PRKAR2B CARD10 TUBB6 PPFIA1 HSPA1L HSPA6 EEF1A2 ARIH2OS TUBB4B TRIP11 RUVBL1 B3GLCT HSPA8 UNC79 PRKACA PRKAR2A TJAP1 HSPA1B
DHX9 HSPB1 EEF1G NDRG1 RAB38 TUBA3E HSPA5 PKN3 PTMA TUBB
